Organism: Homo sapiens
Source: Enrichr library Orphanet Augmented 2021
Set type: genes associated with a disease
Resource: http://www.orphadata.org/

Genes (101):
- KDM3B (lysine demethylase 3B)
- NUP205 (nucleoporin 205)
- USP7 (ubiquitin specific peptidase 7)
- NUP50 (nucleoporin 50)
- RANBP2 (RAN binding protein 2)
- CAPRIN1 (cell cycle associated protein 1)
- NUP188 (nucleoporin 188)
- ICE1 (interactor of little elongation complex ELL subunit 1)
- API5 (apoptosis inhibitor 5)
- SON (SON DNA and RNA binding protein)
- PRPF8 (pre-mRNA processing factor 8)
- SNRNP200 (small nuclear ribonucleoprotein U5 subunit 200)
- AHCTF1 (AT-hook containing transcription factor 1)
- GCN1 (GCN1 activator of EIF2AK4)
- NUFIP2 (nuclear FMR1 interacting protein 2)
- PRR14L (proline rich 14 like)
- IPO8 (importin 8)
- HUWE1 (HECT, UBA and WWE domain containing E3 ubiquitin protein ligase 1)
- NCAPD2 (non-SMC condensin I complex subunit D2)
- PIK3R4 (phosphoinositide-3-kinase regulatory subunit 4)
- TRRAP (transformation/transcription domain associated protein)
- CNOT1 (CCR4-NOT transcription complex subunit 1)
- SF3B3 (splicing factor 3b subunit 3)
- NDC1 (NDC1 transmembrane nucleoporin)
- SUPT16H (SPT16 homolog, facilitates chromatin remodeling subunit)
- DHX9 (DExH-box helicase 9)
- ANKRD17 (ankyrin repeat domain 17)
- PSME4 (proteasome activator subunit 4)
- USP9X (ubiquitin specific peptidase 9 X-linked)
- MED14 (mediator complex subunit 14)
- DIDO1 (death inducer-obliterator 1)
- UTP20 (UTP20 small subunit processome component)
- G3BP1 (G3BP stress granule assembly factor 1)
- TASOR2 (transcription activation suppressor family member 2)
- NUP160 (nucleoporin 160)
- ASCC3 (activating signal cointegrator 1 complex subunit 3)
- SCAF8 (SR-related CTD associated factor 8)
- BAZ1B (bromodomain adjacent to zinc finger domain 1B)
- XPO1 (exportin 1)
- LRBA (LPS responsive beige-like anchor protein)
- BLTP2 (bridge-like lipid transfer protein family member 2)
- XPO5 (exportin 5)
- NEMP1 (nuclear envelope integral membrane protein 1)
- DCAF1 (DDB1 and CUL4 associated factor 1)
- UGGT1 (UDP-glucose glycoprotein glucosyltransferase 1)
- RALGAPB (Ral GTPase activating protein non-catalytic subunit beta)
- ANAPC1 (anaphase promoting complex subunit 1)
- XPO4 (exportin 4)
- MED1 (mediator complex subunit 1)
- PRKDC (protein kinase, DNA-activated, catalytic subunit)
- HEATR1 (HEAT repeat containing 1)
- KPNB1 (karyopherin subunit beta 1)
- CAND1 (cullin associated and neddylation dissociated 1)
- SMARCC1 (SWI/SNF related BAF chromatin remodeling complex subunit C1)
- INTS2 (integrator complex subunit 2)
- CKAP5 (cytoskeleton associated protein 5)
- RFWD3 (ring finger and WD repeat domain 3)
- CHD4 (chromodomain helicase DNA binding protein 4)
- TMPO (thymopoietin)
- DDX42 (DEAD-box helicase 42)
- PDS5A (PDS5 cohesin associated factor A)
- CHD8 (chromodomain helicase DNA binding protein 8)
- PDCD11 (programmed cell death 11)
- NUP98 (nucleoporin 98 and 96 precursor)
- POLR2B (RNA polymerase II subunit B)
- LRPPRC (leucine rich pentatricopeptide repeat containing)
- TRIP12 (thyroid hormone receptor interactor 12)
- NUP155 (nucleoporin 155)
- PPP6R3 (protein phosphatase 6 regulatory subunit 3)
- PUM2 (pumilio RNA binding family member 2)
- AP1G1 (adaptor related protein complex 1 subunit gamma 1)
- DHX15 (DEAH-box helicase 15)
- CEP192 (centrosomal protein 192)
- TOPBP1 (DNA topoisomerase II binding protein 1)
- EIF4G2 (eukaryotic translation initiation factor 4 gamma 2)
- TTI1 (TELO2 interacting protein 1)
- EIF3A (eukaryotic translation initiation factor 3 subunit A)
- WAPL (WAPL cohesin release factor)
- AQR (aquarius intron-binding spliceosomal factor)
- DDX3X (DEAD-box helicase 3 X-linked)
- IREB2 (iron responsive element binding protein 2)
- TAF2 (TATA-box binding protein associated factor 2)
- USP24 (ubiquitin specific peptidase 24)
- EIF2S3 (eukaryotic translation initiation factor 2 subunit gamma)
- PAPOLA (poly(A) polymerase alpha)
- UBAP2L (ubiquitin associated protein 2 like)
- UBR5 (ubiquitin protein ligase E3 component n-recognin 5)
- TPR (translocated promoter region, nuclear basket protein)
- IARS1 (isoleucyl-tRNA synthetase 1)
- CDK12 (cyclin dependent kinase 12)
- CNOT6 (CCR4-NOT transcription complex subunit 6)
- POLA1 (DNA polymerase alpha 1, catalytic subunit)
- NUP153 (nucleoporin 153)
- NCBP1 (nuclear cap binding protein subunit 1)
- BTAF1 (B-TFIID TATA-box binding protein associated factor 1)
- UBR4 (ubiquitin protein ligase E3 component n-recognin 4)
- GTF2I (general transcription factor IIi)
- RBM12 (RNA binding motif protein 12)
- TCF20 (transcription factor 20)
- ADNP (activity dependent neuroprotector homeobox)
- ASXL2 (ASXL transcriptional regulator 2)

Gene set: Pancreatic agenesis-holoprosencephaly syndrome ORPHA:556955
